# FBL

Organism: Homo sapiens
Source: Enrichr library huMAP
Set type: proteins that physically interact with the named protein or belong to its complex
Resource: http://proteincomplexes.org/

Genes (24):
- DDX47 (DEAD-box helicase 47)
- DDX51 (DEAD-box helicase 51)
- HNRNPU (heterogeneous nuclear ribonucleoprotein U)
- HSP90AB1 (heat shock protein 90 alpha family class B member 1)
- NOLC1 (nucleolar and coiled-body phosphoprotein 1)
- RPL10 (ribosomal protein L10)
- RPL11 (ribosomal protein L11)
- RPL14 (ribosomal protein L14)
- RPL21 (ribosomal protein L21)
- RPL27 (ribosomal protein L27)
- RPL3 (ribosomal protein L3)
- RPL30 (ribosomal protein L30)
- RPL39 (ribosomal protein L39)
- RPLP2 (ribosomal protein lateral stalk subunit P2)
- RPS15A (ribosomal protein S15a)
- RPS27 (ribosomal protein S27)
- RPS3A (ribosomal protein S3A)
- RPS4X (ribosomal protein S4 X-linked)
- RPS5 (ribosomal protein S5)
- RPS7 (ribosomal protein S7)
- RPS8 (ribosomal protein S8)
- SRFBP1 (serum response factor binding protein 1)
- TSR1 (TSR1 ribosome maturation factor)
- YBX1 (Y-box binding protein 1)
